Organism: Homo sapiens
Source: Enrichr library Orphanet Augmented 2021
Set type: genes associated with a disease
Resource: http://www.orphadata.org/

Genes (105):
SYNDIG1, SLC8A2, FBLL1, MAPK4, GRID2, LRRC4B, PLPPR5, KCNC1, NKAIN1, SNCB, NEFM, PHF21B, CA8, PURG, TAFA5, BRSK1, TRO, WDR81, GDF1, CRMP1, RAB6B, ADCYAP1R1, GRIK3, MAGED4B, CACNG7,
TMEM59L, ASTN1, CNTFR, NACAD, ARHGEF25, ADGRB3, TMEM151B, DCLK1, CBLN1, KIF5A, GPRC5B, PLP1, RHBDL3, NDRG4, SALL3, ZDHHC22, TUBB2B, SALL2, CADM4, TMEM200C, EFNB3, BRSK2, KIF1A, SNAP91, UBE2QL1,
VANGL2, GAP43, CLVS2, SMIM10L2B, GDAP1L1, PCDH8, SULT4A1, PTPRD, GPRASP2, ASPNAT, MEGF8, RIMS4, SH3GL2, MAGED4, ATP8A2, NKAIN4, LINGO1, ERC2, NYAP1, ADCY1, BRINP1, ZNF423, TMEM179, REEP2, SEPTIN3,
MAGEL2, SLC35F1, BSN, GPM6B, SMIM10L2A, ADGRB2, CASKIN1, TUB, FAM171A2, TMEM178B, SLC22A17, JPH3, PCDH19, NCAN, PNMA8A, MAPK8IP1, VLDLR, ATRNL1, GAL3ST3, MAP6, CERS1, TCEAL5, INA, CAMKV, ANK2,
KCNQ2, ADCY5, CLIP3, CACNA1B, MEGF10

Gene set: Dysequilibrium syndrome ORPHA:1766
